# autosomal dominant intellectual developmental disorder 71 with behavioral abnormalities

Organism: Mus musculus
Source: Alliance of Genome Resources disease annotations
Evidence codes: IEA electronic annotation

An autosomal dominant intellectual developmental disorder characterized by global developmental delay with hypotonia, speech delay, and variably impaired cognitive development that has material basis in heterozygous mutation in the RFX7 gene on chromosome 15q21.

Associated genes (1):
- Rfx7 (regulatory factor X, 7): implicated via orthology, IEA based on RFX7 (Hsa)

Identifier: DOID:0061044
Synonyms: autosomal dominant intellectual developmental disorder 71; MRD71
Parent terms: is a autosomal dominant intellectual developmental disorder
